MP:0002901 increased urine phosphate level
Mus musculus, Enrichr library MGI Mammalian Phenotype 2017

Set type: genes associated with a phenotype

Genes (11):
- Clcn5 (chloride channel, voltage-sensitive 5)
- Gpr4 (G protein-coupled receptor 4)
- Gprc6a (G protein-coupled receptor, family C, group 6, member A)
- Hnf1a (HNF1 homeobox A)
- Kcnk1 (potassium channel, subfamily K, member 1)
- Nherf1 (NHERF family PDZ scaffold protein 1)
- Phex (phosphate regulating endopeptidase homolog, X-linked)
- Slc34a1 (solute carrier family 34 (sodium phosphate), member 1)
- Slc5a2 (solute carrier family 5 (sodium/glucose cotransporter), member 2)
- Trpv5 (transient receptor potential cation channel, subfamily V, member 5)
- Umod (uromodulin)
